# lipoprotein metabolic process

Organism: Homo sapiens
Source: Gene Ontology annotations
Aspect: biological process
Evidence codes: IBA biological aspect of ancestor; IC inferred by curator; IEA electronic annotation; IMP mutant phenotype

The chemical reactions and pathways involving any conjugated, water-soluble protein in which the covalently attached nonprotein group consists of a lipid or lipids.

Genes annotated directly (4):
- APP (amyloid beta precursor protein): involved in, IC PMID:9211985
- MTTP (microsomal triglyceride transfer protein): involved in, IBA; IEA
- NPC1L1 (NPC1 like intracellular cholesterol transporter 1): involved in, IMP PMID:17140581
- OLR1 (oxidized low density lipoprotein receptor 1): involved in, IBA

Genes annotated directly: involved in, IEA (16):
APOA1, APOA2, APOA4, APOA5, APOC1, APOC3, APOE, APOL1, APOL2, APOL3, APOL4, APOL5, APOL6, APOLD1, LCAT, PPARA

Further genes annotated to more specific terms (43):
- ABCA1 (ATP binding cassette subfamily A member 1)
- ABHD10 (abhydrolase domain containing 10, depalmitoylase)
- ABHD17A (abhydrolase domain containing 17A, depalmitoylase)
- ABHD17B (abhydrolase domain containing 17B, depalmitoylase)
- ABHD17C (abhydrolase domain containing 17C, depalmitoylase)
- ALOX12B (arachidonate 12-lipoxygenase, 12R type)
- APOC2 (apolipoprotein C2)
- ATG16L1 (autophagy related 16 like 1)
- ATG7 (autophagy related 7)
- CLIP3 (CAP-Gly domain containing linker protein 3)
- CTSD (cathepsin D)
- GLUL (glutamate-ammonia ligase)
- GOLGA7 (golgin A7)
- GPLD1 (glycosylphosphatidylinositol specific phospholipase D1)
- IRGM (immunity related GTPase M)
- LYPLA1 (lysophospholipase 1)
- MBOAT4 (membrane bound ghrelin O-acyltransferase MBOAT4)
- NMT1 (N-myristoyltransferase 1)
- NMT2 (N-myristoyltransferase 2)
- NOTUM (notum, palmitoleoyl-protein carboxylesterase)
- PORCN (porcupine O-acyltransferase)
- PPM1A (protein phosphatase, Mg2+/Mn2+ dependent 1A)
- PPM1B (protein phosphatase, Mg2+/Mn2+ dependent 1B)
- PPT1 (palmitoyl-protein thioesterase 1)
- SAMD1 (sterile alpha motif domain containing 1)
- SELENOK (selenoprotein K)
- UGCG (UDP-glucose ceramide glucosyltransferase)
- ZDHHC11 (zDHHC palmitoyltransferase 11)
- ZDHHC12 (zDHHC palmitoyltransferase 12)
- ZDHHC14 (zDHHC palmitoyltransferase 14)
- ZDHHC15 (zDHHC palmitoyltransferase 15)
- ZDHHC17 (zDHHC palmitoyltransferase 17)
- ZDHHC18 (zDHHC palmitoyltransferase 18)
- ZDHHC19 (zDHHC palmitoyltransferase 19)
- ZDHHC2 (zDHHC palmitoyltransferase 2)
- ZDHHC21 (zDHHC palmitoyltransferase 21)
- ZDHHC22 (zDHHC palmitoyltransferase 22)
- ZDHHC23 (zDHHC palmitoyltransferase 23)
- ZDHHC3 (zDHHC palmitoyltransferase 3)
- ZDHHC5 (zDHHC palmitoyltransferase 5)
- ZDHHC7 (zDHHC palmitoyltransferase 7)
- ZDHHC8 (zDHHC palmitoyltransferase 8)
- ZDHHC9 (zDHHC palmitoyltransferase 9)

Identifier: GO:0042157
Synonyms: lipoprotein metabolism
Parent terms: is a protein metabolic process
Child terms with annotated genes: lipoprotein biosynthetic process (34); lipoprotein catabolic process (9); lipoprotein modification (1)
